# dopamine neurotransmitter receptor activity

Organism: Danio rerio
Source: Gene Ontology annotations
Aspect: molecular function
Evidence codes: IEA electronic annotation

Combining with the neurotransmitter dopamine to initiate a change in cell activity.

Genes annotated directly: enables, IEA (5):
drd1a, drd2l, drd4-rs, drd4a, drd5a

Further genes annotated to more specific terms (3):
drd7, drd5b, drd3

Identifier: GO:0004952
Parent terms: is a postsynaptic neurotransmitter receptor activity
Child terms with annotated genes: dopamine neurotransmitter receptor activity, coupled via Gs (3); dopamine neurotransmitter receptor activity, coupled via Gi/Go (4)
